# PURB (purine rich element binding protein B)

Organism: Homo sapiens
Source: ChEA3 tissue library, cervix
Content: genes co-expressed with the factor in samples of this tissue

Co-expressed genes (300):
EPM2AIP1, TRIM52, MTX3, RANBP6, KHDC4, PTAR1, ZNF655, ZNF121, ZRANB2, ZBTB26, EXOC8, ZNF749, RBM12B, FBXO43, ZNF594, RBM26, ARGLU1, ZGRF1, LUC7L3, ZNF207, KLHL31, ZNF852, CCDC54, FBXO22, RP11-29H23.7,
ZNF587, DIO2, RNPC3, AP000866.1, XRCC2, ZFP62, KLHL9, FUBP1, BAG5, HNRNPDL, NEU3, ZNF789, GGTA2P, NUFIP2, CTC-360J11.4, ZNF37A, ZBED8, PNN, TRMT13, HNRNPA1P16, PNISR, KITLG, USP45, LUC7L2, SRSF11,
AC024560.3, ZNF266, UBE2FP3, ELK4, UPF3A, NKTR, EDDM3B, ADAT2, DYNLT2, VCPIP1, SRSF1, ZKSCAN8P1, RANBP3L, BIVM, ATP5F1AP10, CPB2, DENND11, TCERG1, PRPF38B, RLIM, RP11-266L9.3, RIMBP3C, DCAF16, CCNYL2, ZNF451,
ZNF300, RP11-480G7.2, AC020915.2, RP11-673D15.9, SAGE1, DPP8, AHSA2P, POLG2, AC002310.10, RPL32P3, MAT2A, ZSCAN9, CCT6A3P, ZNF621, ZC3H11A, RPL6P9, RP11-631M21.7, MTERF2, POLR2D, HAUS3, HNRNPU, MYSM1, RPS3AP2, RP11-562I5.1, CHML,
SFPQ, PURA, PDSS1P2, PIGW, UBE2G2, ZBED5, PKDREJ, AC013267.1, SEC22C, AC006130.4, PAXBP1, CAPRIN2, PPP4R3B, FBXO9, FASTKD1, MAGOH2P, RPL7P17, SLC16A6P1, CDCA7, CPSF6, DNAJB7, SMIM18, MIS12, DDX17, UQCC5,
MIX23P3, OTUD3, HNRNPH1, ZNF460, AC023347.2, SLC5A3, DMXL1, FRG1FP, PDE4D, ZBTB33, LRRC58, RP11-835E18.4, ZNF791, SDCBPP2, MKRN2OS, VMA21, ANKRD10, MPHOSPH9, XPO4, RBAK, PDE7A, ARHGAP21, ZBTB11, RP11-265B8.5, ASB14,
VHL, ALG10B, NSUN5P1, SUGP2, ALG9, TMX2P1, ZNF589, IGHVIII-44, PTPRM, PANK3, RP11-203L2.3, RP1-39G22.4, CDC7, SUV39H2, RP3-468K18.6, PHOSPHO2, TIA1, TEX15, TIGD2, TLCD4-RWDD3, RP11-326C3.16, ZNF326, PRKAA2, CELF1, GUF1,
PTCD3, TRAF5, PRPF39, RP11-536L3.4, CTAGE7P, SLC13A1, SUB1P2, METTL3, FAM76B, TEX2, RBMXL1, YTHDC2, MSL2, PRKD3, SENP5, MRPL15P1, SMAD5, MTCO3P43, TASOR2, PMS2P3, ZXDB, ANAPC4, RP3-408N23.4, LOC102724594, JRKL,
AC008155.2, RHEBP2, PRP4K, ACSBG2, FAR1, GK5, YOD1, ZFC3H1, SEC61A2, ZNF252P, RP11-546B8.6, RP11-163E9.1, CRKL, TUBE1, CTAGE1, ACAD11, SHOX2, MFSD8, ZNF678, DGKE, GFOD1, SCO1, ZNF714, ANKRD31, KRIT1,
RAG2, ZBTB5, HEMK2, MTND4P26, SMCR8, CACUL1, ABCD3, ZDHHC23, SKIC3, ATAD5, ZBTB24, SYT15, SLF1, RP11-573D15.1, ZNF816-ZNF321P, RP5-1047A19.6, ZNF587B, TASOR, ZNF248, TRNT1, ZNF572, PRKAB2, VPS54, RP3-415N12.1, PTCD2,
PUS7L, SCAI, RP11-619A10.1, TTC14, ZBTB37, RGPD8, DDX42, ZMYM2, ORC2, RNF169, CLHC1, ATOH7, ATP6V0E1P3, ZBTB6, ETAA1, ZBED6, DNM1L, ZSCAN12, TPP2, DIS3, MRPS25, MARS2, DHX15, WDR11, RP11-409K15.1,
GAPDHP15, RFXAP, RP11-562I5.2, CCP110, ZNF623, IFT80, CEP97, NANOGNBP3, THOC1, PLK2, RP11-474D14.2, SNAP25, PAICSP5, NR2C1, KLHL11, RP11-568G11.4, MSANTD4, CRYGS, SLC60A2, FRG1GP, RP11-777F6.3, CEP295, LANCL1, PPP1R15B, U2SURP
